# N6-(1,2-dicarboxyethyl)AMP AMP-lyase (fumarate-forming) activity

Organism: Arabidopsis thaliana
Source: Gene Ontology annotations
Aspect: molecular function
Evidence codes: IEA electronic annotation

Catalysis of the reaction: N6-(1,2-dicarboxyethyl)AMP = fumarate + AMP.

Genes annotated directly (2):
- AT1G36280 (L-Aspartase-like family protein): enables, IEA
- AT4G18440 (L-Aspartase-like family protein): enables, IEA

Identifier: GO:0004018
Parent terms: is a amidine-lyase activity
